Cycling epithelial cell, Bladder, Bladder Cancer
Homo sapiens, CellMarker 2.0

Papers: An N-Cadherin 2 expressing epithelial cell subpopulation predicts response to surgery, chemotherapy and immunotherapy in bladder cancer. Nature communications 2021 (PMID 34385456)
Tissue: Bladder
Condition: Bladder Cancer

Marker genes (2):
- EEF2 (eukaryotic translation elongation factor 2): experiment (PMID 34385456)
- TUBA1B (tubulin alpha 1b): experiment (PMID 34385456)
